# MECP2 (methyl-CpG binding protein 2)

Organism: Homo sapiens
Source: ChEA3 tissue library, upper GI
Content: genes co-expressed with the factor in samples of this tissue

Co-expressed genes (300):
NACC2, ZNF106, PTPRS, AOX1, RNF4, FZD4, PKD1, TMT1A, SAMHD1, NT5DC3, ZNF429, PALLD, KLF13, AGPAT3, CDS2, FNBP1, PPP1CB, CNN2P9, ZHX3, HSPG2, GALNT15, ITPKB, PPP1R16B, SORBS1, TLN1,
ANO2, RYR2, MAGEE2, CLUHP3, CTIF, ADCY5, C3, ENAH, AXL, GPX3, RP1-96H9.5, KCNAB1, SEL1L2, PPP1R12B, RP5-1065J22.2, CX3CL1, ZBTB4, NR2C2, TBC1D16, EIF4EBP2, FCF1P6, AC016909.2, AC005722.4, TRAK2, PRUNE2,
COL4A6, SOBP, PTPRB, LLGL1, STAT5B, RP11-674I16.2, GOT1L1, IGSF9B, KIRREL2, SLC2A3P4, MAPK6P2, KRT8P15, SNX19, NPFF, SAP30L, PCNX1, TLK2P1, BLTP2, RALGDS, ANTXR2, RPL23AP96, ANKRD23, PYGB, NCS1, KCNMA1,
SPEG, SCARA5, ZCCHC14, KLF9, AADACL3, JPH2, RP11-436H11.1, VN2R3P, TNS1, GGT8P, TMTC1, TMEM47, RPL7P53, VIT, CCN5, ACACB, DDX3X, LRP1, ZER1, FKBP5, SBK3, IQSEC1, RPL7AP26, STKLD1, SERBP1P6,
DCAF6, GAPDHP72, CACNA1H, GNPTAB, PCDHGA7, ZBTB18, S1PR3, ATP13A2, MSRB3, MADCAM1, MAOA, ITGA5, RABGGTB, RP11-747H12.5, TLE5, CASZ1, RPS11P1, ADCY3, RP11-708L7.9, AC005154.8, ARHGAP35, IL6R, SACS, KLHL42, STK38,
EPAS1, CRIM1, TNXB, HTT, SYNPO2, NKD1, PGM5, RP11-295K3.1, JMY, RPL23P11, STIMATE, NPR1, SLC9A7, HS6ST1P1, CCAR1, GABRA5, DGKG, RHOB, MAOB, RAB11FIP3, FOXO3B, RBMX, METTL24, SH3D19, TSPYL1,
FOXL2, ITGA7, DAAM2, TGFBR3, USP29, PRELP, POPDC1, A4GALT, MED13L, FLNC, FBLN2, PIK3R1, RP11-697E2.9, AMBRA1, TACC1, ASB2, AQP1, C3orf70, ENPP1, RBPMS, RPL32P33, VWF, HECTD4, PLIN4, PRR14L,
RP11-274E7.2, SH3BP2, DMD, TMEM252, IRS2, ST13P10, KCNH2, IGF1R, RFTN1P1, UBE4B, CBX7, SKI, ZNF717, RPL7P49, LPP, MUS81, DDX39B, GPAT2, FOSL2, KL, F8, LTBP1, ATP2B4, PKD1P5, HSPB7,
ZNF76, SHC3, SYNE3, GSN, PIP5K1C, RPS7P11, NPM1P14, KCNC4, RAPH1, TBL1X, LAMA2, ARHGEF17, CTD-2651B20.5, LRRC37A17P, CBX6, CC2D1B, SIPA1, MDN1, SVIL, SAMD4B, BLTP3A, TRIM8, NRXN3, MAMDC2, AC073069.2,
ENO1P4, AKR1E2, WBP1L, SIAE, HLF, AGO2, PARD6G, FLNA, CNTNAP3, TBCC, HAUS6P1, ALDH1B1, AGL, SRRM3, RP11-701H24.9, SPIDR, PCDHGA12, HDAC5, CCDC50, HIPK3, ATP8B2, DNAJC19P1, AAK1, PPP1R12C, RP11-820I16.2,
ACTN1, VPS13D, DUSP15, MICAL2, RPL6P27, PABPC1P7, ABCA1, SIGLEC1, RPL21, ZBTB47, RPL23A, RPS15AP3, ZKSCAN8P1, MYH11, PLSCR2, RP11-126D17.1, CHRDL1, KMT2D, CHORDC2P, USP9X, UBR4, TBX21, RP11-41L14.1, CNN1, OPN1SW,
UBAP2, RP5-1118D24.2, FOXK1, MRC1, FEM1B, RP11-1281K21.1, NTN1, PABPC1P8, EPHA7, PAPOLB, TLR8, KLHL36, FBXO31, CTC-498M16.3, RP11-241F15.7, CILP, HMCN1, ZNF528, DHRS13, RASSF3, ZXDA, DKC1, AJAP1, ITGB3, SLIT3
